# positive regulation of hippo signaling

Organism: Caenorhabditis elegans
Source: Gene Ontology annotations
Aspect: biological process
Evidence codes: IBA biological aspect of ancestor

Any process that activates or increases the frequency, rate or extent of hippo signaling.

Genes annotated directly (3):
- F35H12.1 (Schwannomin interacting protein 1 C-terminal domain-containing protein): involved in, IBA
- frm-7 (FERM domain-containing protein): involved in, IBA
- pod-1 (Coronin-7): involved in, IBA

Identifier: GO:0035332
Synonyms: positive regulation of hippo signaling pathway
Parent terms: is a regulation of hippo signaling; is a positive regulation of intracellular signal transduction
Regulates: positively regulates hippo signaling
